GO term: negative regulation of cytoplasmic translation
Species: Escherichia coli K-12
Database: Gene Ontology annotations
Description: Any process that stops, prevents or reduces the frequency, rate or extent of cytoplasmic translation.
Identifier: GO:2000766
Parent terms: is a negative regulation of translation; is a regulation of cytoplasmic translation
Regulates: negatively regulates cytoplasmic translation
Aspect: biological process
Evidence codes: IDA direct assay; IEP expression pattern; IMP mutant phenotype

Genes annotated directly (2):
- rplD (50S ribosomal subunit protein L4): acts upstream of or within, IMP PMID:32123036
- rpsA (30S ribosomal subunit protein S1): acts upstream of or within, IDA PMID:2120211; IEP PMID:2120211
